# msl-3 (male-specific lethal 3)

Organism: Drosophila melanogaster
Source: ChIP-Atlas target genes
Method: ChIP-seq peaks within 1 kb of the transcription start site, averaged over public experiments; at most 1,000 genes are listed

Genes ranked by mean peak score (1000):
ORY, CG43711, Ubi-p63E, CG15602, CG17698, ctrip, CG4645, CG1801, mRpL14, sordd2, TM4SF, CG7024, sta, Ppt1, Crg-1, CG14837, Ste:CG33247, Ste:CG33237, e(r), Brms1, HIP, Ste:CG33239, Ste:CG33243, CG4025, BCL7-like,
CG8661, CG11883, His2B:CG33868, inc, His1:CG33864, His1:CG33849, His1:CG33846, His1:CG33843, His1:CG33840, His1:CG33837, Ste12DOR, Ogg1, CG34434, nod, His2A:CG33865, His2A:CG33862, His2A:CG33850, His2A:CG33847, His2A:CG33844, His2A:CG33841, His2A:CG33838, His2A:CG33835, His2A:CG33832, CG12581, His4:CG33909,
His4:CG33905, His4:CG33903, His4:CG33901, His4:CG33889, His4:CG33887, His4:CG33885, His4:CG33883, His4:CG31611, His3:CG33866, His3:CG33863, His3:CG33860, His3:CG33857, His3:CG33854, His3:CG33851, His3:CG33848, His3:CG33845, His3:CG33842, His3:CG33839, His3:CG33836, His3:CG33833, His3:CG33815, His3:CG33812, His3:CG33809, His3:CG33806, His3:CG33803,
His3:CG31613, His1:CG33813, His1:CG31617, His3:CG33830, His3:CG33827, His3:CG33824, His3:CG33821, His3:CG33818, Maf1, CG32573, JYalpha, His2B:CG33910, His2B:CG33902, alpha-Man-IIb, anox, SLIRP1, HIP-R, CG1354, Rpt6, Ste:CG33246, Rab40, ben, SteXh:CG42398, Muc30E, His2B:CG17949,
Ing3, His2B:CG33908, His2B:CG33906, His2B:CG33900, His2B:CG33888, His2B:CG33886, His2B:CG33884, His2B:CG33880, His2B:CG33878, His2B:CG33870, kl-5, Pp1-Y1, His1:CG33801, Rab35, Paics, CG15767, sw, IntS2, CG42512, wcy, Sik2, PGRP-LE, CG7900, CG2256, CG15211,
Coa8, CG14787, l(1)G0320, His2A:CG33829, His2A:CG33826, His2A:CG33823, His2A:CG33820, His2A:CG33817, His2A:CG33814, His2A:CG33808, His2A:CG31618, His2B:CG33904, His2B:CG33898, His2B:CG33896, His2B:CG33894, His2B:CG33892, His2B:CG33890, Gbeta13F, Mitf, CG1529, Snoo, Nprl2, CG32816, nmdyn-D6, CG32700,
Ste:CG33238, CG15201, mof, Ste:CG33236, Zdhhc8, CG3857, Ste:CG33245, Ste:CG33244, CG2059, CG32681, CG8097, Gmap, HP5, Dbct, CG8034, CG15027, Ran, His1:CG33804, fd3F, CG4872, CG14692, CG3587, CG32809, CG9132, RhoGAP5A,
SK, His2B:CG33882, dnc, CG15247, CG1492, U2af50, CG12115, CG12057, Hmt4-20, Cyp4ae1, His2B:CG33876, His2B:CG33874, His2B:CG33872, Pp2B-14D, Hsp70Ba, CG14818, Mvb12, wgn, eIF3g1, regucalcin, mtd, S6KL, CG3939, ph-d, Psf3,
CG33178, His4:CG33869, spir, tko, bbx, CG7231, CG14212, CG33640, Sema1a, Nemp, z, Reg-2, amx, Hr78, His4:CG33899, His4:CG33897, His4:CG33895, His4:CG33893, His4:CG33891, Gpdh1, nej, Rab18, Ste:CG33242, Ste:CG33241, CG18809,
CG16903, CG14795, Tango5, His4:CG33875, His4:CG33873, His4:CG33871, His4:CG33881, His4:CG33879, His4:CG33877, Unc-76, Atg101, Moe, capt, Tango14, tsh, Lamtor5, Polr3I, Gss2, Gss1, CG6231, Dsor1, emc, CG13369, CG8191, CG7465,
Smyd3, ush, Sclp, CG14676, g, CG42249, CG9902, Prx6c, Mfe2, EMC2B, CG15814, Tak1, His4:CG33907, His1:CG33852, His1:CG33807, Vsp37A, Dsp1, su(f), CG15221, Osi19, CG11134, Cyp309a1, pira, InR, CG12237,
mura, His2A:CG33859, His2A:CG33856, His2A:CG33853, Evi5, Fcp3C, Rbm13, rut, phr, CG15343, Sdic2, wisp, CG17600, CG17598, Ugt303B3, Tlk, wapl, CG2533, Ste:CG33240, HmgZ, kay, Larp4B, shot, Ubi-p5E, CG31522,
lola, Pfrx, ric8a, Or2a, Glyp, udd, Cul4, beta-Spec, CG32820, Raf, Cth, Pde8, His1:CG33831, His1:CG33828, His1:CG33825, His1:CG33822, His1:CG33819, His1:CG33816, His1:CG33810, sd, disco-r, CG18545, ps, boi, Ssk,
CG1146, BTBD9, fdl, raw, Diap1, bun, CG32797, Sfp26Ad, Sec61gamma, CG12290, xmas, inv, Svil, Notum, CPT2, CG32537, by, CG13907, CG1636, PIG-T, tara, Muc26B, CG33523, Tet, fne,
RhoGAP16F, Flo2, CG9992, Zasp52, dome, Ubqn, Tmem131, ATPCL, Hnf4, Naa20A, MKP-4, peo, Cox17, ssp7, dpr20, His1:CG33861, His1:CG33858, His1:CG33855, pHCl-1, CG14448, CG32486, Eip74EF, CG31406, CG31445, CG1532,
Mst36Fb, a6, jvl, CG32819, CG5445, CG33177, CG44774, CG32801, ap, klar, Prosbeta5R2, ATbp, SdicB, SdicA, Sdic3, RpS19a, CG33509, Prp16, CG9215, Thor, Jon99Cii, CG1677, CG15747, CG42788, CG3309,
Atg8a, GstE12, CG15399, kibra, Pino, CG18810, skd, Sdic4, tun, PAN3, Gnpnat, smp-30, sima, mthl4, Mbs, KrT95D, bnl, CAH3, tkv, lcs, CG11700, Pgk, PPO2, Ssdp, CanA-14F,
CG7985, bab1, S6kII, MYPT-75D, scyl, MFS9, Hsp60D, heix, CG17328, Lime, CLIP-190, CG14194, CG11629, jbug, larp, CG42809, Lrch, Coa7, CG2701, Rala, opm, firl, fig, CG2930, CG6125,
CG12730, LysD, Hr38, osa, CG9578, Atg5, Ns3, CG11360, sob, Dlic, Chc, CG2540, Aven, wrd, jim, fz2, htk, CG15312, rdx, pelo, Caf1-180, corto, CG13917, CG43051, CG31089,
l(3)73Ah, B4, IP3K1, Slc25A46a, tal-AA, tal-3A, tal-2A, tal-1A, BORCS6, Atg1, Cypl, RpL17, dve, ck, Mettl3, CG32544, Snx27, Hers, AP-1-2beta, usp, Cdc23, CG17450, noc, yuri, CG31886,
Nadk1a, CG3847, Pdk1, CG12236, AGO2, mam, puc, brk, shep, CkIalpha, CIA30, CG7601, sty, Abd-B, deltaCOP, Yp3, sl, Hr3, pnt, ftz-f1, mamo, cnc, CG32017, wit, hng3,
dx, CG2124, SdicC, CG12502, Bacc, grn, hop, CenG1A, imd, Dp1, Hex-A, FER, SoxN, GstS1, Rbp1-like, CG31091, mtgo, rhea, RnpS1, trbl, Tomosyn, CG3842, omd, CkIIbeta, tai,
PCB, CG6659, Blimp-1, CG31683, CG18858, CG14621, fray, Tmem214, tou, Eip75B, CG12885, Mondo, CG1463, disco, Bicra, Alh, Gfat2, CG7332, mip40, beat-IIa, Tab2, CG4313, eRF3, Unc-115b, spi,
Lac, CG8249, CG10433, stv, SNF4Agamma, Jon99Ciii, CG6424, CG46315, CG32795, pnr, Rack1, Hipk, smid, SMSr, mldr, Rpt4, Fmr1, Usp30, CG45491, CG45489, yin, CG9932, Reg-5, Elp6, Dic1,
RpL8, CG9436, CG16721, mlt, Sc2, Fas3, CG34398, Ccz1, CG7536, CG13204, RpS15Aa, Tim8, fru, Spx, srp, Akap200, pum, dos, CG17168, CG17163, ttk, Prx2, aux, Act5C, CG32939,
CG18542, lmgB, lmgA, Papss, CG14223, CG15482, CatB, w, eca, Rbcn-3A, Ten-m, Tao, sicily, CG12024, MFS10, ND-20, Hsp70Bc, CG17764, Mob2, CHES-1-like, svp, Glt, CG9003, Vha55, Tango10,
Snx3, Rho1, Acbp1, PH4alphaSG2, Jon99Fi, gro, msi, CG9616, CG2225, CG17746, CG31743, PRL-1, CG10543, lbe, tplus3a, bin, Unc-115a, ras, Ype, ITP, CG9784, CG14450, RpL7A, CG11367, wech,
tacc, RanBPM, CG14958, Ldh, E23, Cyt-c-p, Cpr92A, trio, CG46385, abd-A, Gdap2, 18w, gem, Tsp29Fa, CG33502, CG32857, CG32188, CG17834, Dll, Zip89B, GstT3, CG30428, CG1416, dob, Ptx1,
Hph, CG13077, Eip63E, CG13895, soti, Rac2, wts, Ppa, CG9289, pdm3, Akt, ptc, Wwox, TfIIS, Hsp70Bbb, lncRNA:CR43337, nrv1, Pax, CG44385, Tmep, CG1077, SmydA-8, Pif1A, CG10803, numb,
Syp, IP3K2, CG5004, Amun, Moca-cyp, Glut4EF, Diap2, CG46467, CG9205, shn, rtv, Vap33, PIG-K, RpS3, CG9581, shop, Clamp, ATPsyndelta, Ankrd49, en, Zip42C.1, NC2beta, Galphas, CG14960, Shmt,
Mef2, alpha4GT2, Mst57Da, Targ2, CG14408, CG10512, CG15892, Indy, Shrm, CG3420, CG13060, CG13041, AMPKalpha, Axs, Snx17, APC7, Strica, Cyp6a8, kuz, chk, Polr2J, CG45092, CG15141, Ccp84Aa, CG7381,
CG7091, crc, TwdlV, RpL5, CG31626, insb, salr, Eip78C, Pxn, dsx, Smr, CG2865, RpL7-like, JhI-21, Cdk5alpha, CG34164, Camta, dachs, blot, Nedd4, MAPk-Ak2, CG7914, CAP, Orai, CHKov1,
CG32500, CG32249, CG1142, fus, lic, CG4622, CG15461, CG11151, Tmhs, CG8939, cact, CG5151, AGO1, Gyc76C, Orp8, CG42637, CG12128, Cortactin, CG31687, CG15772, Act42A, yki, Gpat4, wake, Hr39,
spin, mbt, Csk, CG17169, l(3)05822, CG43341, Pvf1, CG9555, LManIV, CG33144, CG17068, Taldo, vir-1, trc, msn, Trp1, CG10949, Arpc2, sick, Ref2, Galphai, cyr, Sap30, Usp10, Ih,
mrt, Ntmt, Dd, CG9444, CG1486, CG13739, CG11630, term, hts, CG4733, CG42525, Ppcs, Pde11, Cul2, CG6295, CG15740, jub, cu, robo2, CG34408, Ir10a, CG31729, pad, E5, Kdm2,
CG34134, unc-119, clu, Nost, Alp12, nub, csw, CG4364, CG34450, Gale, CG42750, CG13901, CG13887, CG13078, CG10660, grh, ND-B14.5A, Mhcl, Lmpt, CrebA, CG32189, ATP8A, psq, Cpr62Bc, CG16820,
Rsf1, REPTOR-BP, CG42544, mino, Trim9, Ppm1, CG10055, Lcp1, CG12035, Trf2, Spn28Dc, CG5895, CG32369, fax, chinmo, ttm3, fs(1)Yb, RpS7, CG42784, CARPB, tplus3b, Ktl, CG18507, CG18473, His1:CG33834,
CG45545, CG11178, CG11076, ATPsynbeta, dpp, CG6154, mts, tio, Prosalpha1, Ntan1, CG9541, CG7694, Prosalpha1R, CG12822, Atg10, Fpgs1, elB, CtBP, RhoGAP92B, Ald1, Rpn10, Rgl, cora, Pif1B, Cad99C,
Rtel1, mirr, dbe, aru, Prdm13, Pop1, Mlc-c, Trl, Frq2, Dr, CG32679, CG17841, Adss, bol, Top1, tna, eEF2, Rtnl1, Gsc, Flacc, mdlc, Treh, CG4390, CG4362, dar1,
Mcm6, GATAe, CG3198, su(w[a]), sky, sbb, CG45486, CG42514, CG42324, CG11345, Argl, l(2)09851, kri, fs(1)h, S6k, CG9021, CG11842, Alas, cpo, Rnf146, Npc2c, MsR1, Acer, eRF1, eIF4E6
